Organism: Mus musculus
Source: MSigDB 2026.2.Mm, Mammalian Phenotype Ontology

Members (6):
- Arpin (actin-related protein 2/3 complex inhibitor)
- Cbs (cystathionine beta-synthase)
- Erg (ETS transcription factor)
- Foxn1 (forkhead box N1)
- Pdgfrb (platelet derived growth factor receptor, beta polypeptide)
- Vegfa (vascular endothelial growth factor A)

Gene set: MP_ABNORMAL_VENULE_MORPHOLOGY
any structural anomaly of the minute vessels that collect deoxygenated blood from the capillary plexuses returns it to the veins
Exact source: MP:0004125
